# phosphopantothenate--cysteine ligase activity

Organism: Homo sapiens
Source: Gene Ontology annotations
Aspect: molecular function
Evidence codes: IBA biological aspect of ancestor; IDA direct assay; IEA electronic annotation; IMP mutant phenotype; NAS non-traceable author statement

Catalysis of the reaction: CTP + (R)-4'-phosphopantothenate + L-cysteine = CMP + diphosphate + (R)-4'-phosphopantothenoyl-L-cysteine. Cysteine can be replaced by some of its derivatives.

Genes annotated directly (1):
- PPCS (phosphopantothenoylcysteine synthetase): enables, IDA (has input (R)-4'-phosphonatopantothenate(3-)) PMID:11923312; IMP PMID:29754768; IBA; IEA

Complexes and other annotated entities (1):
- Phosphopantothenoylcysteine synthetase complex: enables, NAS PMID:29754768

Identifier: GO:0004632
Synonyms: phosphopantothenate-cysteine ligase activity; phosphopantothenoylcysteine synthetase activity
Parent terms: is a acid-amino acid ligase activity
